GO term: detection of chemical stimulus involved in sensory perception
Species: Bos taurus
Database: Gene Ontology annotations
Description: The series of events in which a chemical stimulus is received and converted into a molecular signal as part of sensory perception.
Identifier: GO:0050907
Synonyms: sensory detection of chemical stimulus; sensory detection of chemical stimulus during sensory perception; sensory perception, sensory detection of chemical stimulus; sensory perception, sensory transduction of chemical stimulus; sensory transduction of chemical stimulus; sensory transduction of chemical stimulus during sensory perception
Parent terms: is a detection of chemical stimulus; is a detection of stimulus involved in sensory perception; part of sensory perception of chemical stimulus
Child terms with annotated genes: detection of chemical stimulus involved in sensory perception of smell (929); detection of chemical stimulus involved in sensory perception of taste (28); detection of chemical stimulus involved in sensory perception of pain (1)
Aspect: biological process
Further genes annotated only to more specific terms: 956
Evidence codes: IEA electronic annotation

Genes annotated directly (2):
- OR2C1 (olfactory receptor family 2 subfamily C member 1): involved in, IEA
- OR4E2 (olfactory receptor family 4 subfamily E member 2): involved in, IEA
